Organism: Homo sapiens
Source: Gene Ontology annotations
Aspect: biological process
Evidence codes: IMP mutant phenotype

Genes annotated directly (1):
- PHOX2B (paired like homeobox 2B): involved in, IMP PMID:12640453

Further genes annotated to more specific terms (32):
- EDNRB (endothelin receptor type B)
- PLXNA4 (plexin A4)
- NF1 (neurofibromin 1)
- SEMA3A (semaphorin 3A)
- TBX1 (T-box transcription factor 1)
- FN1 (fibronectin 1)
- ACKR3 (atypical chemokine receptor 3)
- NRP1 (neuropilin 1)
- SOX4 (SRY-box transcription factor 4)
- NTRK1 (neurotrophic receptor tyrosine kinase 1)
- PLXNA3 (plexin A3)
- GDNF (glial cell derived neurotrophic factor)
- INSM1 (INSM transcriptional repressor 1)
- TFAP2A (transcription factor AP-2 alpha)
- KIF26A (kinesin family member 26A)
- PHOX2A (paired like homeobox 2A)
- VCAM1 (vascular cell adhesion molecule 1)
- SOX11 (SRY-box transcription factor 11)
- FZD3 (frizzled class receptor 3)
- CTNNB1 (catenin beta 1)
- SOX10 (SRY-box transcription factor 10)
- SEMA3F (semaphorin 3F)
- GFAP (glial fibrillary acidic protein)
- PHACTR4 (phosphatase and actin regulator 4)
- SLC6A4 (solute carrier family 6 member 4)
- SOX8 (SRY-box transcription factor 8)
- TFAP2B (transcription factor AP-2 beta)
- GATA3 (GATA binding protein 3)
- NRP2 (neuropilin 2)
- EGR2 (early growth response 2)
- EDNRA (endothelin receptor type A)
- ASCL1 (achaete-scute family bHLH transcription factor 1)

GO term: autonomic nervous system development
The process whose specific outcome is the progression of the autonomic nervous system over time, from its formation to the mature structure. The autonomic nervous system is composed of neurons that are not under conscious control, and is comprised of two antagonistic components, the sympathetic and parasympathetic nervous systems. The autonomic nervous system regulates key functions including the activity of the cardiac (heart) muscle, smooth muscles (e.g. of the gut), and glands.
Identifier: GO:0048483
Parent terms: is a system development; is a animal gross anatomical part developmental process; part of nervous system development
Child terms with annotated genes: postganglionic parasympathetic fiber development (1); enteric nervous system development (11); sympathetic nervous system development (17); parasympathetic nervous system development (13); cardiac neuron differentiation (1); neural crest cell migration involved in autonomic nervous system development (7)
